Organism: Mus musculus
Source: miEAA, GO Annotations indirect mature

microRNAs (1):
- mmu-miR-30d-5p

microRNA set: creatine kinase activity (GO:0004111)
